# nephrogenic syndrome of inappropriate antidiuresis

Organism: Danio rerio
Source: Alliance of Genome Resources disease annotations
Evidence codes: IEA electronic annotation

A renal tubular transport disease characterized by inappropriate antidiuretic hormone secretion resulting in inability to excrete a free water load, inappropriately concentrated urine, and undetectable or low plasma arginine vasopressin levels that has material basis in hemizygous gain-of-function mutation in the AVPR2 gene on chromosome Xq28.

Associated genes (2):
- avpr2aa (arginine vasopressin receptor 2a, duplicate a): implicated via orthology, IEA based on AVPR2 (Hsa)
- avpr2ab (arginine vasopressin receptor 2a, duplicate b): implicated via orthology, IEA based on AVPR2 (Hsa)

Identifier: DOID:0112121
Synonyms: NSIAD
Parent terms: is a X-linked recessive disease; is a inappropriate ADH syndrome; is a renal tubular transport disease
